Organism: Homo sapiens
Source: ChIP-Atlas target genes
Method: ChIP-seq peaks within 1 kb of the transcription start site, averaged over public experiments; at most 1,000 genes are listed

Genes ranked by mean peak score (13):
- LMNA (lamin A/C)
- DYRK1B (dual specificity tyrosine phosphorylation regulated kinase 1B)
- H2BC11 (H2B clustered histone 11)
- H2AC11 (H2A clustered histone 11)
- SLC35E2B (solute carrier family 35 member E2B)
- USP17L5 (ubiquitin specific peptidase 17 like family member 5)
- USP17L30 (ubiquitin specific peptidase 17 like family member 30)
- USP17L29 (ubiquitin specific peptidase 17 like family member 29)
- USP17L28 (ubiquitin specific peptidase 17 like family member 28)
- USP17L27 (ubiquitin specific peptidase 17 like family member 27)
- USP17L26 (ubiquitin specific peptidase 17 like family member 26)
- USP17L25 (ubiquitin specific peptidase 17 like family member 25)
- USP17L24 (ubiquitin specific peptidase 17 like family member 24)

Factor: NUP93 (nucleoporin 93)
